pyruvate dehydrogenase (acetyl-transferring) kinase activity
Arabidopsis thaliana, Gene Ontology annotations

Catalysis of the reaction: ATP + L-seryl-[pyruvate dehydrogenase E1 alpha subunit] = ADP + H+ + O-phospho-L-seryl-[pyruvate dehydrogenase E1 alpha subunit].

Identifier: GO:0004740
Parent terms: is a protein serine/threonine kinase activity
Aspect: molecular function
Evidence codes: IBA biological aspect of ancestor; IEA electronic annotation; IMP mutant phenotype

Genes annotated directly (1):
- PDK (pyruvate dehydrogenase kinase): enables, IMP PMID:10737148; IEA; IBA
